# Group B strep disease in newborns

Organism: Homo sapiens
Source: Enrichr library Rare Diseases AutoRIF ARCHS4 Predictions
Set type: genes associated with a disease
Resource: https://amp.pharm.mssm.edu/geneshot/

Genes (200):
ABCD1, ABTB1, ACAA1, ACSL1, ACSM5, ADAM8, ADH1A, AFM, AGT, AGXT, ALB, ALDH4A1, AMBP, ANGPTL3, ANXA11, AOAH, AP5B1, APOA5, APOBR, APOC1, APOC4-APOC2, APOH, AQP9, ARAP1, ARG1,
ARHGAP27, ARHGEF11, ARRB2, ASGR2, BCL3, C1RL, C2, C4A, C5AR1, C6, C8A, C8B, C9, CD68, CEBPB, CFB, CFHR2, CFHR5, CHST15, CPB2, CSF2RB, CTDSP1, CTSS, CTSZ, CYBA,
CYP2C8, CYP2C9, CYP2D6, CYP2E1, CYP4F3, CYTH4, DNM2, DPYS, EFHD2, EHBP1L1, EHD1, ELF4, ELL, F11, F2, F5, F7, F9, FBRS, FCGRT, FGA, FGB, FGG, FGL1, FGR,
FMNL1, FTCD, FURIN, GAA, GAK, GJB1, GLYCTK, GMIP, GNAI2, GRINA, GRK2, GRN, HCK, HGD, HLA-A, HP, HPN, HPR, HPX, HSD17B6, IL17RA, IL6R, ISY1-RAB43, ITGAX, ITIH1,
ITIH3, ITIH4, KCNQ1, KNG1, LAPTM5, LGALS9, LILRB2, LILRB3, LITAF, LRG1, LRRC25, MAN2B1, MAP3K11, MAPKAPK2, MAT1A, MBL2, MGAT1, MST1, MTND4P20, MYO1F, MYO9B, NADK, NBEAL2, NCF2, NFAM1,
NFKB2, NINJ1, NOD2, NUCB1, OGFR, ORM1, ORM2, OSCAR, PAH, PARP10, PIK3R5, PILRA, PLCB2, PLEKHM2, PLEKHO2, POR, PPP6R2, PRKCD, PROC, PSAP, RHOG, RNF19B, RP5-966M1.6, RPS6KA1, RXRA,
SAA4, SBNO2, SECTM1, SERPINA1, SERPINC1, SERPIND1, SERPINF2, SH3BP1, SIGLEC9, SIRPA, SLC15A3, SLC22A1, SLC22A7, SLC2A2, SLC38A3, SLC66A2, SLCO1B1, SMAP2, SPI1, STAT6, STK40, STX11, STXBP2, SUN2, TCIRG1,
TGFB1, THEMIS2, TICAM1, TLR2, TLR8, TMBIM1, TMEM127, TNFAIP2, TNFRSF14, TNFRSF1B, TNIP1, TOM1, TRAPPC14, TRIM25, TYK2, TYMP, UGT2B7, UNC93B1, USF2, VASP, VNN1, VSIR, VTN, WAS, ZNF710
